Structure: ABplaap
Species: Caenorhabditis elegans
Database: Alliance of Genome Resources curated wild-type expression
Description: embryonic cell
Identifier: WBbt:0006410
Parent terms: is a embryonic cell

Genes expressed here (4):
- egl-18 (Putative transcription factor egl-18): (Nematoda Life Stage, in situ reporter) PMID:11532911
- elt-6 (Transcription factor elt-6): (Nematoda Life Stage, in situ reporter) PMID:11532911
- pes-1 (Forkhead box protein pes-1): (Nematoda Life Stage, in situ reporter) PMID:8162851
- ten-1 (EGF-like domain-containing protein;Teneurin-1;Tox-GHH domain-containing protein): (Nematoda Life Stage, in situ reporter) PMID:15936327
